Set: abnormality of erythrocytes
Species: Homo sapiens
Database: Harmonizome dataset HPO Gene-Disease Associations
Description: An abnormality of erythrocytes (red-blood cells). (Human Phenotype Ontology, HP_0001877)
Link: http://compbio.charite.de/hpoweb/showterm?id=HP:0001877
Set type: phenotype
Association: gene-phenotype associations by mapping disease genes to disease phenotypes
Measurement: association by data aggregation

Genes (333):
AASS, ABCA1, ABCB7, ABCD4, ABCG5, ABCG8, ACAD8, ACSL4, ACTN1, ACVR1, ACVRL1, ADA, ADA2, ADAMTS13, ADAR, AGGF1, AIRE, AK1, AK2, AKT1, ALAD, ALAS2, ALDOA, ALPL, AMMECR1,
AMN, ANK1, ANKRD11, APOA1, APOB, ATP7B, ATRX, BCL11A, BMPR1A, BPGM, BRCA2, BRIP1, BTK, C1GALT1C1, CA2, CASP10, CASR, CBLIF, CD151, CD19, CD3G, CD40LG, CD59, CD81, CDAN1,
CDIN1, CHD7, CISD2, CLCN7, COA5, COL4A1, COL7A1, COQ2, COX10, COX14, COX20, COX4I2, COX6B1, CP, CPOX, CR2, CTC1, CTSK, CUBN, CYB5A, CYB5R3, CYP4F22, DCLRE1C, DGKE, DHFR,
DKC1, DNAJC19, DNMT3B, DST, EGLN1, ELANE, ENG, EPAS1, EPB41, EPB42, EPCAM, EPOR, ERCC4, ERCC6L2, EWSR1, FAM111A, FANCA, FANCB, FANCC, FANCD2, FANCE, FANCF, FANCG, FANCI, FANCL,
FANCM, FARS2, FAS, FASLG, FASTKD2, FECH, FERMT1, FERMT3, FH, FMO3, FOXP3, FTCD, G6PC3, G6PD, GALT, GATA1, GBA1, GCLC, GCNT2, GDF2, GLA, GLRX5, GP1BA, GPI, GPX1,
GSR, GSS, HBA1, HBA2, HBB, HBD, HBG1, HBG2, HBZ, HK1, HLA-B, HMOX1, HOXA11, HPGD, HPRT1, ICOS, IDH1, IDH2, IFT140, IGHV4-34, IL12B, IL2RG, IL7R, IRX5, ISCU,
ITGA2B, ITGB3, ITGB4, ITK, JAK2, KCNE5, KIT, KLF1, KLLN, KMT2D, KRAS, KRT14, LBR, LCAT, LCRB, LIG4, LIPA, LMBRD1, LPIN2, LRBA, LRRFIP2, LYRM7, LYST, MLH1, MLH3,
MLX, MMAA, MMAB, MMACHC, MMADHC, MMP1, MMUT, MPL, MS4A1, MSH2, MSH6, MTR, MTRR, MTTP, MUC1, MVK, MYD88, NBN, NFKB2, NHEJ1, NHP2, NLRP3, NME1, NOD2, NOP10,
NPHP1, NPHP4, NSUN2, NT5C3A, OCRL, PALB2, PANK2, PCCA, PCCB, PCNT, PDGFRA, PEPD, PET100, PFKM, PGK1, PGM3, PHGDH, PIEZO1, PIGT, PIK3CA, PKLR, PLEC, PMS1, PMS2, PNP,
PNPO, PRF1, PRKAR1A, PRKCD, PSAP, PSMB8, PTEN, PTH1R, PUS1, RAD51C, RAG1, RAG2, RBM8A, RECQL4, REN, RHAG, RMRP, RPL11, RPL15, RPL26, RPL35A, RPL5, RPS10, RPS14, RPS17,
RPS19, RPS24, RPS26, RPS29, RPS7, RTEL1, SARS2, SBDS, SC5D, SCARB2, SDHA, SDHB, SDHC, SDHD, SEC23B, SFXN4, SH2B3, SH2D1A, SLC11A2, SLC19A2, SLC25A38, SLC2A1, SLC30A10, SLC46A1, SLC4A1,
SLC4A4, SLC7A7, SLCO2A1, SLX4, SMAD4, SMARCAL1, SMPD1, SNX10, SPTA1, SPTB, SRD5A3, STEAP3, STIM1, STING1, STK11, STOM, STX11, TACO1, TBCE, TBXAS1, TCIRG1, TCN2, TERC, TERT, TF,
TGFB1, TGFBR2, TINF2, TMEM67, TMPRSS6, TNFRSF11A, TNFRSF13B, TNFRSF13C, TNFSF11, TNFSF12, TPI1, TREX1, UBR1, UMPS, UNC13D, UROD, UROS, USB1, VHL, VIPAS39, VPS13A, VPS33B, VPS45, WAS, WFS1,
WIPF1, WRAP53, WT1, XIAP, XK, YARS2, ZBTB20, ZBTB24
